Dental Caries
Homo sapiens, Enrichr library PhenGenI Association 2021

Set type: genes mapped to variants associated with a trait
Resource: https://www.ncbi.nlm.nih.gov/gap/phegeni

Genes (161):
SLC25A33, LINC01095, SNX7, LINC01255, LOC101927045, APBB2, PROM1, TEX47, TMED10P2, ATP5F1CP1, ADGRG6, NIPA2P1, MIR924HG, UMAD1, KATNBL1P4, RPL31P26, TGFBR2, HPVC1, SFTA1P, RPS6KA2, MAP3K7CL, FHIT, KIRREL3-AS3, EXOC2, KIF6,
MIR548AV, ACSS3, RTEL1, RPS26P51, BOC, AJAP1, FTLP8, RPL12P40, ADAMTS3, NKX2-3, CHM, RNA5SP354, CCDC160, ELF4, FZD1, PTPRD, PHTF2, AAMP, IL17D, ETS1, SIDT1, MIR618, PDZD8, PPIAP21, CTNNA3,
RPL34P34, TARDBPP1, MAF, ABCG2, LYPLAL1, RNA5SP257, FGFR3P3, BPIFA4P, EIF4EBP2P1, TMEM114, ZNF827, TUFMP1, TMEM178B, SSX2IP, ANKRD17, ANKRD12, SIPA1L2, SPSB1, ARL6IP1P3, DRD3, RAB4A, GABRP, ZNF209P, PTGER2, CHST9,
ITGAL, INTS13, RTEL1-TNFRSF6B, NT5DC1, ARHGAP15, INHBA-AS1, MIR3125, LINC00693, LPAR3, MAGI2, RPS11P7, CUX2P1, MYO16, ATXN7L1, LOC100132731, EPHX2, PCDH9, SCN9A, MIR4300, STEAP2-AS1, PIEZO2, RNA5SP272, FAM110B, CDKN3, MIR548G,
DUXAP2, BPIFA2, MESTP4, TWSG1, GULOP, MPPED2, RIPK2, TXNDC16, MTMR4, ABCB5, LOC100128993, HMGB1P46, ZNF706, FBXO15, SLC25A10, ZNF98, CNTN4, SNX2P2, RBMS3-AS2, HMGB1P47, ELOCP3, BBS9, IRAK3, TSHR, LINC01446,
HSP90AB7P, LINC01565, NACAP9, LINC01134, KCNH1, NFASC, SNORD3F, PLPPR5, RNA5SP431, ABRA, LYZL2, OPCML, KPNA4, RNASET2, DYM, GOT1, NAMA, TGFB2, OC90, SLC25A5P5, CAVIN3, BCOR, PVALB, NR4A3, MIR1321,
EMX2OS, LOC102723463, RNA5SP75, PIP5K1B, EFR3A, LARP1BP3, RPL34P31, LOC101927354, ISCA1P2, HIVEP2, FARP1
